Disease: neonatal jaundice
Species: Saccharomyces cerevisiae S288C
Database: Alliance of Genome Resources disease annotations
Description: A pigmentation disease characterized by a high level of bilirubin in the blood, causing a yellowing of the skin and other tissues of a newborn infant.
Identifier: DOID:2383
Synonyms: icterus gravis neonatorum; neonatal icterus; physiological neonatal jaundice; severe jaundice in neonate; severe jaundice in newborn
Parent terms: is a pigmentation disease; is a Neonatal Hyperbilirubinemia
Child terms with annotated genes: Dubin-Johnson syndrome (2)
Evidence codes: IEA electronic annotation

Associated genes (1):
- ZWF1 (glucose-6-phosphate dehydrogenase): implicated via orthology, IEA based on G6PD (Hsa)

Further genes annotated to more specific terms (2):
YCF1, BPT1
